GO term: presynaptic endocytosis
Species: Gallus gallus
Database: Gene Ontology annotations
Description: A vesicle-mediated transport process in which the presynapse take up external materials or membrane constituents by the invagination of a small region of the plasma membrane to form a new membrane-bounded vesicle.
Identifier: GO:0140238
Parent terms: is a endocytosis; is a establishment of localization in cell
Child terms with annotated genes: synaptic vesicle endocytosis (30)
Aspect: biological process
Evidence codes: IEA electronic annotation

Genes annotated directly (1):
- CALM1 (calmodulin 1): involved in, IEA

Further genes annotated to more specific terms (30):
- A0A8V0YRI6
- CANX (calnexin)
- AP3M2 (adaptor related protein complex 3 mu 2 subunit)
- AP3B2 (adaptor related protein complex 3 beta 2 subunit)
- SH3GL1 (SH3 domain containing GRB2 like 1, endophilin A2)
- DNAJC6 (DnaJ heat shock protein family (Hsp40) member C6)
- PACSIN1 (protein kinase C and casein kinase substrate in neurons 1)
- DNM3 (dynamin 3)
- SYNJ2 (synaptojanin 2)
- ITSN1 (intersectin 1)
- MX1 (MX dynamin like GTPase 1)
- STON2 (stonin 2)
- AP2S1 (adaptor related protein complex 2 sigma 1 subunit)
- AP2B1 (adaptor related protein complex 2 beta 1 subunit)
- STX1A (syntaxin 1A)
- DNM1 (dynamin 1)
- AMPH (amphiphysin)
- BLTP1 (bridge-like lipid transfer protein family member 1bridge-like lipid transfer protein family member 1)
- ITSN2 (intersectin 2)
- SCRIB (scribble planar cell polarity protein)
- SH3GL2 (SH3 domain containing GRB2 like 2, endophilin A1)
- SNCB (synuclein beta)
- A0A8V0ZNI0
- OPHN1 (oligophrenin 1)
- SNCG (synuclein gamma)
- CAPN2 (calpain 2)
- CTBP1 (C-terminal binding protein 1)
- EPS15L1 (epidermal growth factor receptor pathway substrate 15 like 1)
- STON1 (stonin 1)
- SYNJ1 (synaptojanin 1)
